# bone development disease

Organism: Homo sapiens
Source: Harmonizome dataset DISEASES Curated Gene-Disease Association Evidence Scores
Set type: disease
Association: gene-disease associations by integrating evidence from manual literature curation
Measurement: association by literature curation

A bone disease that results_in abnormal growth and development located_in bone or located_in cartilage. (Human Disease Ontology, DOID_0080006)

Genes (52):
SPG7 IFITM5 SERPINF1 WNT1 COL9A3 LFNG FLNB MEGF8 COL1A1 COL9A2 SLC26A2 RAB23 MSX2 CD96 FGFR2 ANO5 COL9A1 TWIST1 FREM1 TMEM38B ASXL1 CYP26B1 BMP1 RUNX2 CRTAP
SKI PLOD2 ALX4 FKBP10 HES7 MATN3 POR FGFR3 COMP GLI3 FGFR1 PPIB MESP2 LRP5 IL11RA COL1A2 COL2A1 P3H1 TGFBR1 RECQL4 DLL3 SOX9 SERPINH1 TCF12 ERF
COL11A2 SP7
